Congenital Scoliosis
Homo sapiens, Harmonizome dataset DisGeNET Gene-Disease Associations

Link: https://www.disgenet.org/browser/0/1/0/C0559260
Set type: disease
Association: gene-disease associations curated from genetic association studies
Measurement: genetic association by data aggregation from genome-wide association and other genetic association studies

Genes (19):
AR, BTK, CD38, DLL3, EGFR, EGR3, FBN1, FOXO4, GDF3, LFNG, LMX1A, NOTCH1, OLFML1, PAX1, SHOX, SMS, SOX9, TBX6, TP63
